apomorphine
Homo sapiens, Enrichr library DSigDB

Set type: genes related to a drug: targets, kinase assay hits, perturbation signatures and literature links
Resource: http://tanlab.ucdenver.edu/DSigDB/DSigDBv1.0/

Genes (21):
DRD3, HTR2C, HSD17B10, STK33, TP53, MAPT, HTR1A, HTR2B, AHR, SLC22A1, HTR2A, CYP1A2, DRD4, TDP1, EHMT2, NFE2L2, VDR, DRD1, DRD2, AR, CYP2D6
